# nasopalatine duct

Organism: Mus musculus
Source: Alliance of Genome Resources curated wild-type expression
Aspect: anatomical structure

Genes expressed here (1):
- Tas2r131 (taste receptor, type 2, member 131): (TS28, RT-PCR) PMID:26377344

Identifier: EMAPA:18955
Parent terms: part of hard palate
